egg allergy
Danio rerio, Alliance of Genome Resources disease annotations

A food allergy that is an allergy or hypersensitivity to dietary substances from the yolk or whites of eggs, causing an overreaction of the immune system which may lead to severe physical symptoms.

Identifier: DOID:4377
Synonyms: allergy to eggs; egg allergies; egg hypersensitivities; egg hypersensitivity
Parent terms: is a food allergy
Evidence codes: IEA electronic annotation

Associated genes (1):
- il13 (interleukin 13): implicated via orthology, IEA based on IL13 (Hsa)
